Organism: Danio rerio
Source: FishEnrichr library Phenotype GeneRIF Predicted zscore
Set type: genes predicted for the term from their co-expression with genes already linked to it

Genes (67):
- appa (amyloid beta precursor protein a)
- appb (amyloid beta precursor protein b)
- atp6v1aa (ATPase H+ transporting V1 subunit Aa)
- bhlhe22 (basic helix-loop-helix family, member e22)
- cacna1aa (calcium voltage-gated channel subunit alpha1 Aa)
- cacna1ab (calcium voltage-gated channel subunit alpha1 Ab)
- cacng2a (calcium voltage-gated channel auxiliary subunit gamma 2a)
- camk2g1 (calcium/calmodulin dependent protein kinase II gamma 1)
- camk2n1a (calcium/calmodulin dependent protein kinase II inhibitor 1a)
- camk2n2b (calcium/calmodulin dependent protein kinase II inhibitor 2b)
- ccdc136b (coiled-coil domain containing 136b)
- cdk5r1b (cyclin dependent kinase 5, regulatory subunit 1b (p35))
- chd5 (chromodomain helicase DNA binding protein 5)
- clstn1 (calsyntenin 1)
- cntn1b (contactin 1b)
- cplx2a (complexin 2a)
- crhb (corticotropin releasing hormone b)
- diras1a (DIRAS family GTPase 1a)
- dkk3a (dickkopf WNT signaling pathway inhibitor 3a)
- dmxl2 (Dmx like 2)
- dpysl3 (dihydropyrimidinase like 3)
- en2a (engrailed homeobox 2a)
- eno2 (enolase 2)
- epha4a (eph receptor A4a)
- fabp7a (fatty acid binding protein 7, brain, a)
- fez1 (fasciculation and elongation protein zeta 1 (zygin I))
- fus (FUS DNA/RNA binding protein)
- gabrb2a (gamma-aminobutyric acid type A receptor subunit beta2a)
- gap43 (growth associated protein 43)
- gja1b (gap junction protein alpha 1b)
- glra1 (glycine receptor, alpha 1)
- gsk3ba (glycogen synthase kinase 3 beta, genome duplicate a)
- kif1b (kinesin family member 1B)
- lurap1 (leucine rich adaptor protein 1)
- macf1a (microtubule actin crosslinking factor 1a)
- map1b (microtubule-associated protein 1B)
- mbpa (myelin basic protein a)
- mef2d (myocyte enhancer factor 2d)
- mlc1 (modulator of VRAC current 1)
- mstna (myostatin a)
- mtbl (metallothionein-B-like)
- myo18aa (myosin XVIIIAa)
- ndrg4 (NDRG family member 4)
- npy (neuropeptide Y)
- nr2f1a (nuclear receptor subfamily 2, group F, member 1a)
- nxph1 (neurexophilin 1)
- olfm1a (olfactomedin 1a)
- oxt (oxytocin)
- pgk1 (phosphoglycerate kinase 1)
- pvalb7 (parvalbumin 7)
- rac3b (Rac family small GTPase 3b)
- robo2 (roundabout, axon guidance receptor, homolog 2 (Drosophila))
- s100b (S100 calcium binding protein, beta (neural))
- s1pr1 (sphingosine-1-phosphate receptor 1)
- scn8aa (sodium channel, voltage gated, type VIII, alpha subunit a)
- shox (shox homeobox)
- slc17a7a (solute carrier family 17 member 7a)
- slc1a2b (solute carrier family 1 member 2b)
- slc4a4a (solute carrier family 4 member 4a)
- slc6a5 (solute carrier family 6 member 5)
- snap25a (synaptosome associated protein 25a)
- sptan1 (spectrin alpha, non-erythrocytic 1)
- synj1 (synaptojanin 1)
- thrb (thyroid hormone receptor beta)
- vat1 (vesicle amine transport 1)
- wnk1b (WNK lysine deficient protein kinase 1b)
- zbtb4 (zinc finger and BTB domain containing 4)

Set: synaptic signaling
